# facioscapulohumeral muscular dystrophy

Organism: Homo sapiens
Source: DISEASES (Jensen lab), knowledge channel; confidence from 1 to 5

An autosomal dominant degenerative muscle disease characterized by slowly progressive weakness of the muscles of the face, upper-arm, and shoulder girdle. The onset of symptoms usually occurs in the first or second decade of life. Affected individuals usually present with impairment of upper extremity elevation. This tends to be followed by facial weakness, primarily involving the orbicularis oris and orbicularis oculi muscles. (Neuromuscul Disord 1997;7(1):55-62; Adams et al., Principles of Neurology, 6th ed, p1420)

Genes annotated directly (2):
- DUX4 (double homeobox 4): confidence 5, MedlinePlus
- SMCHD1 (structural maintenance of chromosomes flexible hinge domain containing 1): confidence 5, MedlinePlus

Identifier: DOID:11727
Synonyms: facioscapulohumeral atrophies; facioscapulohumeral atrophy; Facio-Scapulo-Humeral Dystrophy; facioscapulohumeral muscular dystrophies; Facioscapulohumeral Type Progressive Muscular Dystrophy; Facioscapuloperoneal Muscular Dystrophy
Parent terms: is a muscular dystrophy
